SW1783
Homo sapiens, Harmonizome dataset Achilles Cell Line Gene Essentiality Profiles

disease: astrocytoma (Cell Line Ontology, CLO_0009191)

Set type: cell line
Association: gene-cell line associations by sensitivity of cell line to gene knockdown
Measurement: relative cell proliferation

Increased fitness (250):
CST3, MAN2B2, DYNLL1, OR1S1, FRAT1, EHBP1, ARSJ, THPO, FCRLA, BCAS2, PPWD1, ATXN3, PTGER2, SPEN, RHOB, INSRR, HNRNPA2B1, CAMK4, ZNF208, BPNT2, IFNA16, RAPGEF4, TTLL1, CXCR2, MICAL2,
NDUFV1, SULT1C2, CYP8B1, OR2L13, CTR9, LIMK2, AGTRAP, PTPN7, POU4F3, TAF11, DLG5, GPR143, MAP3K21, ZNF454, MLH1, SLC5A11, BDH2, NLRP12, SMC1A, MUL1, POLR2K, HIPK1, ST8SIA2, HSPA1B, ZFX,
ACADL, SMARCA5, ZNF788P, HCFC2, RAP2C, SERPINA2, EHMT2, KCTD10, HSD17B2, GNB1L, P2RX2, ENAH, NPRL2, ACTL6A, DYNLT3, OIT3, CSF2RA, ARNT, CTCF, PKN1, RIN2, SMAD4, PIM1, B3GNT2, RSPO3,
HOXA13, RAD9A, CWC15, IGF2, AMY2A, PFAS, CSNK1A1, CCNK, CD84, EP300, BRD2, SLC22A13, WDR90, RFC2, SCN11A, HYLS1, SLC4A8, NMRAL1, SGCE, RNF138, PSMC2, EMSY, AP1S2, RASL10B, PSMC6,
EFCAB11, KAT14, SMARCA4, KHSRP, TSTD2, EPB41, VHL, DOCK5, AMY2B, DAG1, GUK1, FRMPD2, ZNF781, TBL3, HSPA1A, LENG8, ATP5PD, IFNA6, TNFRSF17, TAF13, TRIML1, TFB2M, PHF5A, CCR8, EIF2B5,
KRT5, PTGES3, BCLAF3, POLG2, KIF5A, STIL, RNF148, ITPR3, CYP3A43, PIK3CD, DNAJC16, UBAC2, PDCL, ACTR2, GTF3C4, GRIK3, LRCH4, TLE3, RFX1, TAS2R20, ZNF708, PIK3R2, RCN1, LGI1, LRP6,
HNRNPA1L2, DHPS, HHAT, DEGS2, KNDC1, USP40, DSCAML1, LIG4, SIAH3, EXOSC9, KCMF1, CX3CL1, TRIM45, OR2T1, FOXP2, AKR1D1, MNAT1, BCKDHA, ADGRE3, CD8B, NUB1, C8G, ELL, TUBB2A, RHPN1,
LGSN, PBX1, MAPK4, ECI2, USP49, QRFPR, KCNJ6, COX10, EIF4A3, MAN2A2, ABCB7, SERPINB2, OR1E1, LRP1B, TNPO2, HNRNPA0, ZNF714, SLC6A7, GMDS, PPP1R3A, PCDHA8, HIBADH, ATCAY, ALDOC, PIP5K1C,
TBX4, FGD4, RAPGEF1, RHBDD2, CAPN2, NAAA, C11orf24, MMP27, CYC1, SP1, LIPE, PQBP1, ZMIZ1, PCYOX1, ZSCAN20, SLC35D4, PRKDC, ZRANB2, SCAF11, KAT6A, DPP9, CRYBB2, PIP4K2C, DHTKD1, ENC1,
IFT57, DIO2, PRG2, INPP5F, GTF3C3, UBQLN1, IDH3B, ADAM9, PGM3, RAF1, LTB, KLF10, GGT1, PDLIM5, CCL25, RNF130, RAB9A, SQOR, PAPSS2, GPM6B, KLK8, DDOST, TWNK, POLR2C, PHPT1

Decreased fitness (189):
H2AC16 TRNT1 WIF1 H2AC11 SAG IFT20 CREG1 ELF1 CDK10 ODC1 COMT CCNB1 ATP5MC3 CNGB1 ALG6 SOX4 TRIM7 SLC12A8 NONO TIAM1 PEBP1 ZNF711 H2AC12 TMED3 ATP1A2
FN3K TRPV2 CASP14 CEBPZ CKM ZFYVE9 CYB5R3 PDF TRPV6 FETUB CELA2A MMP21 NOD2 ZNF230 AOC3 SRCAP FRK DTX2 IRAK4 TRIM63 CYP24A1 ZNF692 SMG6 SLC6A10P RAB1B
JMJD7-PLA2G4B PHF23 TAMALIN ACBD3 FPGS ACVR2B RAX SACS RNF213 LILRP2 PDCD4 SV2B ACAA1 KCNJ9 ALX3 SLC39A1 KITLG OXCT2 GUSBP4 MPO E2F1 IFNA13 JAK3 ADGRE5 BCOR
VN1R5 TRIP10 PLA2G4B ABHD14A OVCA2 GNA13 E2F3 FHIT BMP3 RAB11A DTNB SERPINA4 H3C4 GPR75 GLUD2 SLC34A1 SYCP2L CDKL1 H2AJ BST1 HLA-E MAST2 SDR16C5 GZMM HCK
PEG3 TRPM4 CERS5 PTPRCAP NR5A1 ARPC1A SOCS4 LUZP4 RASSF3 IL2RB LOXL4 HNRNPR PTPRN2 PLAGL1 PDILT PDIA6 SRGAP3 DUS1L POMGNT1 KIT NEK5 PRKG1 LMNB1 HTR4 PPP1CB
ZNF581 SREBF1 CRP PTBP1 CIITA PMVK PAN3 CABP5 FAF1 TFAP2A DDIT4 USP21 H2AC4 SPDEF GALK2 H2AC7 ANXA3 PCDHB5 HCAR2 VEZF1 H2AX SNRPA SLC35B4 IKZF5 EPB41L1
HNRNPA3P1 PRPSAP1 PRDX1 MAP3K13 MEF2C PPID AKR1E2 ACAT2 GGPS1 MELTF DCLRE1C PPP1R16A GABRQ ZNF514 UBXN8 ARHGEF19 PGK2 KCNJ5-AS1 MAP3K7 EFNA3 MS4A6E RAB31 AMD1 B3GNT5 XYLB
NT5M UFC1 NOS2 SLCO1B7 WFIKKN2 IL25 TWIST2 UBE2A HSD17B14 MYBL1 RAPH1 GPR155 PNPLA6 COQ3
